# PRKCD (protein kinase C delta)

Organism: Homo sapiens
Source: KEA3, PhosD.All library
Content: substrates predicted by PhosD

Predicted substrates (1901):
SHANK2, CSF1R, IRF9, TTI2, U2AF2, SDAD1, RBM22, H1-3, HTRA2, GFOD1, WDR20, RBM47, SH3BP2, GFM1, PLAA, ADGRE5, FGFR1, FKBP9, DAO, PKN2, FMR1, IL6ST, ARFGEF1, MYCBP2, GNA13,
IGSF8, DAPK1, MATR3, ERCC6, KCNJ5, CD79A, DLG2, PABPN1, SMG1, CUL1, DDX6, PPP2R2B, RBM15, PPP1CA, NOMO2, RAI14, LRIG1, PTPN6, SNX1, PLXNB1, NTRK2, MAP3K2, DECR2, DDB2, RBM8A,
COPS2, IL4R, PACSIN2, TRPC6, GNAO1, KCNJ3, PAN3, MAGI1, CDC34, RWDD4, TGFBR1, CHRAC1, KPNA6, CRKL, SLIRP, WDR59, EMB, RPL8, HCFC1, GPD1L, ANKRD39, PTPRO, MAP3K7, OSBP, RBMY1F,
SAFB2, CSNK1G3, KANK1, IQGAP1, STK16, PPIE, NELL1, CCAR1, EXOSC1, MNT, NFKBIB, CLTCL1, MAPK11, MAPK15, COPS4, IQGAP3, PSMD4, RHO, UBE2J1, HLA-B, RDH5, CTNNB1, PHKG2, LDHAL6A, RAF1,
HMGB1, KAZN, BAG4, KIT, SRSF9, IRAK1, PABPC1, RALGPS2, PDCD4, SNX16, SFMBT1, MAGI3, MAP2K1, PTBP2, PRKCZ, TNC, CSNK2A1, NFYC, DLG3, UBE2L3, MYF6, H2AZ1, EXOC8, MON2, H2BC3,
JAG1, MAP3K3, PRKDC, FER, GTF2H1, PSMD2, C2CD2, SIK1, CDK17, WDCP, RGS7, SH3GL1, NLK, DNAAF5, HIF1A, GPRASP1, PLCG2, CDC14B, GRIP1, DOK6, GNAZ, CDK6, SNX19, EPHB4, ADAM22,
SNX4, SMURF2, BOC, CAMK2A, TAF4, DNAJC13, UBA1, DVL1, E2F1, TNIK, NTRK3, WASL, GIT2, AURKA, EIF1AX, PARVA, TNS4, ERBIN, CYTIP, HADH, ICAM3, SHD, AKAP13, CDKN2C, ROR1,
MAP2K3, CD33, ALYREF, ANKS1A, SLC25A13, MACROH2A1, S100B, TNPO3, APPL1, SREBF2, ADAM23, WDR33, OSBPL3, GNA11, RANBP2, FEM1C, GRK3, UGDH, MKNK1, LRP1, GNB1, CD2AP, RANBP10, MPDZ, PPP2R5C,
ARID3B, BZW2, ARRB2, MPZL1, EIF2S3, CSDE1, EDNRA, CDK9, PRKCB, MAPK10, MAPK8IP3, TANC2, LMO7, CSNK1E, BRPF3, PHYHIP, CARD9, PIK3R3, MARK2, PIK3CA, PSTPIP1, TBP, ILK, CD4, IRF7,
HSD17B12, EP300, SRSF8, CCKBR, TGFA, EP400, SLA2, CMYA5, NCF4, HAND2, DHX33, EIF3M, JAK3, YAP1, XPO1, STRN3, TSSK6, PIK3CG, PPP6C, FLNA, JARID2, DUSP28, AP2A2, MAP2K2, BARD1,
NEK2, PTPRE, EIF3C, LARP4B, TRIOBP, UTRN, SRBD1, KIF1B, MAPKAPK5, RELA, EPB41L3, NIN, IPO9, MNMIP1, GIT1, RBM33, NLRP10, STAT1, KPNA2, CSNK1D, PIK3R4, HIPK2, MTHFD2, LIMK1, SNX3,
IL6R, REL, NCAM1, CNN3, HUWE1, PLCG1, ZCRB1, PTPRF, ROS1, USP32, RANBP3, NCAPG2, IL2RG, KCNA5, KCTD3, ANKRD24, PTPN4, MYL9, CBR1, DDX18, MME, NFKBIZ, BAG2, TRIP10, TAF9,
HSDL2, AGAP3, STAP1, GSPT1, DDX3X, PACSIN3, LSR, ATP6V1H, LRRK1, HSH2D, PPP5C, PTPN1, CKAP5, PUM2, EPHA4, PIK3R1, CSNK2A2, OCRL, RIGI, TFE3, XPO7, ITSN1, PLEKHA1, LDLR, UBE2I,
RALY, SHKBP1, ANKRD2, MARF1, SHROOM3, SNX2, LDHB, ELAVL1, ADH5, BAZ1A, SRCAP, YWHAG, EFHD2, BAIAP2L1, PHLDA1, MET, MN1, PSMD10, BIN1, G3BP2, FKBP14, AURKC, POLR3F, NCK1, KCNJ11,
FOXK1, SPTAN1, DARS1, OSBP2, KCNIP3, DLG5, AXIN1, WDR1, PRKAR1B, ASAP2, UBA2, PXDC1, LRSAM1, KHDRBS3, IL2RB, RGS8, TFCP2, RANBP1, NUAK1, THADA, RBM41, SETD1A, PPP2R3A, GRAP2, GRB7,
XPNPEP3, LPCAT4, TAF11, TRPV4, FGD6, PTPN11, BMP1, DOCK3, MAPK7, IMPG1, CHD3, RGS10, CENPA, PTPRB, MEX3C, TAX1BP3, RASAL3, PPP2R5E, PSMD1, IGF2BP2, ITGB1BP1, NFATC2, RIPOR2, PTGS2, CXCR5,
AKT3, SRSF2, CPNE7, SMARCA4, CAMSAP2, PLCH1, FEM1A, ADD2, SFPQ, PBK, DLG4, CDK5, QKI, PTPN22, NOTCH1, AFDN, FCGR2A, PRKCI, CBLC, RGS3, SMURF1, BTRC, DYSF, STAP2, VRK1,
FOXO4, KCNA4, H2AZ2, CD8B, CREBBP, PPP1CB, CNN2, AP1G1, NELL2, ICAM1, HS1BP3, GSK3B, HEATR5B, HECW1, ETV6, TOLLIP, ANKRD13A, HSF2, RPS6KA5, HNRNPA0, UBE2V2, UBP1, GULP1, DNM1L, GNAS,
H1-2, UBE2Q2, PSG9, TCF4, LRRK2, PRKCE, HNRNPK, TXNIP, NCOA1, PARD6B, PCBP1, BTK, WDR55, DNM1, S100A2, SMARCA2, TAF15, RAB11FIP1, CARD8, EGF, PPP1R13B, ROCK1, RPH3A, SAAL1, SNX10,
ARID5B, GBF1, CTBP2, FGFR4, FHL1, SRPK1, EBF1, EIF1AD, TBC1D4, LIN7A, MAPK14, PPP3CB, TNS2, MAGI2, PPFIA1, TNPO1, UNC5C, MYBBP1A, CRADD, TEC, TAGLN, GTF2F1, STAT5B, MYLK, IL27RA,
CYTH1, RBPJ, H4C16, NFYB, APC2, UBQLN1, TAF6L, RANBP6, SNRPA, CISH, CHD5, HNRNPH1, SH2D1A, KIF21A, MTHFD1, STAT2, DDR2, NUAK2, DUSP15, STAT5A, ARHGAP1, SAFB, NONO, RECQL4, SMARCC1,
CBLB, TWIST1, LARP1B, ARRDC1, ABL2, RPS3, HIPK1, TRIM2, SIPA1L3, MYLK2, MC4R, H3-3A, EGFR, PAK4, MEGF6, NHERF2, PRMT2, GALE, CDK16, PTP4A3, FXR1, TXK, SAMD4A, TRIP12, PDGFRA,
MATK, CIT, DRC8, ADAM12, S100A4, COP1, CUL4B, SETD1B, TRIB1, ACTN4, TAF5L, SCYL2, EIF2B5, PRKG1, IPO13, CXCR4, ZCCHC14, STK26, NTRK1, EIF4A1, PVR, SOCS2, NFKB2, ACVR1, IQSEC2,
CDK14, YWHAQ, SORBS2, EIF4G1, PABPC4, EFEMP2, STK24, RBM4, IRS2, CDC40, FBXW8, ELF2, PLEKHF2, GRB10, RDX, BMX, MAP2K4, IFNGR2, MYSM1, HLA-C, NRG1, FGR, PSMD3, SSTR2, CNTFR,
FSHR, SEH1L, PLD2, TRIP6, PRKAA1, PSMD9, FAS, EIF2AK1, CLOCK, CSNK1A1, TES, LARP1, DHX30, SRSF3, COPG2, LTN1, PPP1R12A, EPOR, INSR, NCK2, LPCAT1, AP3D1, GAB2, UBASH3B, EVL,
WEE1, RANGAP1, EPHA3, EIF2AK2, NOLC1, CHRM2, TRIM24, DDX39B, SH2B2, BTC, PTPRJ, DOK5, RAP1GDS1, SPTBN1, RGS5, PTPN13, CDK2, GNAT2, STK3, AP2B1, ADAP1, RCVRN, TBX3, FBXW2, PTPRG,
ADRB2, GRAP, GCA, ASB2, CD79B, PPP2CA, EPHA2, G6PD, RBM17, FCHSD2, AIF1L, STK36, ERBB4, GRK2, TFAP4, BBS2, YWHAE, MTMR6, MPRIP, UBQLN2, UBE2D3, L3MBTL3, WDR45B, DUSP23, TAL1,
RBM42, CXADR, KAT2B, H2AC4, LCK, BPTF, SIK2, WNK1, NOL3, PRICKLE3, ARID3A, KIDINS220, NFATC1, CHEK1, CHD4, PAX5, PARD3, AK5, NEO1, CD2, KCNJ9, UBE2S, PPP1CC, DDX17, EZR,
REPS2, CILK1, U2AF1L4, AURKB, NECTIN3, NEDD4L, IGF2BP3, TRIM45, ITK, CORO2A, RADIL, BRD3, PRKCA, TTN, RAE1, ADD1, GAK, ASAP1, AKT1, G3BP1, SNX24, MTHFD1L, PAN2, MAPK9, NGFR,
SOCS6, CAMK4, MNDA, CBR4, APBA3, PRKCH, ELF4, HNRNPR, CELF1, CAMK1, ADAR, IGFBP3, RPA3, CIP2A, H2AC7, SAV1, PTPN18, CTNND2, CRIP2, UBE2A, ZYG11B, AP1B1, ITIH3, ELMO1, APBB1,
STAM, ELK4, FUS, IFI16, UBE2H, HLTF, UBASH3A, BBS1, GIPC1, JAK1, OSMR, GNB5, BUB3, DVL3, S100A9, SYNJ2BP, AMPH, LCP2, CHP1, PLXNB2, GSK3A, RAVER1, NPAT, NCOA2, XPO4,
RPS6KB2, PTPRU, JAK2, KPNA4, PDPK1, CDK1, SH3GL3, CAPNS1, DOCK1, LIMS1, RPS6KA2, EIF3A, ANKRD46, STAT6, CTNND1, STK4, SSH1, PTPRD, FRS2, SNRNP70, IBTK, PALLD, FGFR3, AKAP1, CTIF,
TBK1, STK38L, NABP1, RIOK1, PTBP1, WDR77, EIF3I, DRD2, BIRC3, RASAL2, NISCH, RGS12, KMT2C, CUL2, NABP2, FYN, MLXIP, PTK7, PPP2R2A, MCM3AP, LIG4, ATM, H3-4, CRLF3, XPO5,
CEACAM3, IRF2, CYTH2, AP5Z1, PACSIN1, KHSRP, KCNJ2, SREBF1, EEF1A1, STRAP, SNTA1, SFN, CORO1C, DDX24, ARMC8, DYRK1A, IKBKB, ASH1L, FERMT2, MICALL1, HNRNPC, STAM2, MST1R, COPS3, SH2D3C,
APC, EDNRB, S100G, SRSF1, TAF6, DBNL, H2BC26, PPIL4, IFRD1, EPHB2, RBBP5, BIRC2, WAPL, ETV5, SHB, TEP1, TLN1, SDC2, ARHGEF17, PDLIM3, TRPC3, AKT2, RUNX3, GAB3, PRKX,
IPO7, PUM1, FCGR2C, PTPN23, CNOT9, TP53, MRPS28, VASP, ARFGEF2, ACVR1B, CLTC, EIF2S1, BMAL1, TBXA2R, PLD3, UNC119, CAMK1D, GNAI1, DBR1, GLUD1, CNTN2, STAT4, RIN3, FOXO1, H2AC1,
PPP1R9B, PRKCD, CPNE3, SPRED2, APAF1, SLC25A23, MTREX, DAB1, PI4KB, ERG, TESK2, STRN, KCNB1, SHANK3, TRADD, PLEKHA7, CASP8, FOXL2, ARPC1A, ICAM4, RACGAP1, DYRK2, H2AC11, ZDHHC17, NEDD4,
SDC1, SH3GL2, WBP4, PIM1, SSH2, DOCK4, BRD4, THBS1, SRSF7, MAP3K21, WDFY3, POLR2H, GOPC, SSBP2, TJP2, ZMYND11, UPF3B, TP53BP2, PEA15, CRB1, MCM6, LTK, SH3RF3, MAP2K7, SPTB,
NPM1, MELK, AKAP10, ATG16L1, PTPRA, PPFIBP1, INPP5D, CNTNAP1, CD47, ABTB2, WDHD1, ERCC3, PPARGC1A, UBA5, PTPRK, WWTR1, ARHGAP5, TTK, MTMR2, CDK11B, GLYR1, MAP4K1, TGFB1I1, PRKAR1A, LINGO1,
DICER1, PAX3, PLD6, ZAP70, PPP2R1B, ITGB2, HRNR, YBX3, VRK2, ROCK2, EFR3A, PA2G4, ICAM5, YWHAH, TAF5, CAPN1, IPO8, FADD, GNB4, SRGAP2, CORO1A, FGD1, CBL, EPHA5, CFLAR,
FBXW11, EHMT1, S100P, MMS19, ARR3, MAT2B, NF1, ASB3, STAT3, GEMIN5, DUSP5, ELP2, KPNA1, ITGAD, SRGAP1, FRK, SQSTM1, TSC2, DHX8, EPAS1, DDX1, EHMT2, RCN2, LYN, RUNX2,
SH2D4A, POT1, ABR, RIPK1, FCGR2B, SNRNP200, FNDC3A, CDK15, ANK2, USF1, ARHGEF2, HPCA, SH3KBP1, NFKB1, MYC, CD226, AP2A1, VAV2, TLE1, CRACR2B, RASGRF1, DOK2, FOXC1, MYBPH, FHOD1,
NOTCH4, MAP2K5, HNRNPH2, S100A10, PLRG1, TRA2B, DYNC1I1, DAXX, TNS3, DOK1, ABL1, NBR1, MYOF, WRN, C2CD5, ARHGAP35, TRRAP, JUP, NCAPG, GABPA, PAX6, ADRA1B, FNDC3B, IRS4, CLASP2,
ARID1A, CLK3, SHROOM2, BAZ1B, WSB2, KDSR, ERBB2, SH2D2A, TSHR, HNRNPL, SH3D19, MAPK3, TCF3, CPNE2, ESYT1, WDR5, UHMK1, PLEC, DUSP3, SAMD4B, UNC5CL, SH3RF1, TMIGD2, LIFR, SSTR3,
SUPT16H, ARHGEF7, MPL, CAPN11, NPM3, LIMCH1, ITGB4, ACAP1, PHLDB2, SH3BP4, ARHGAP21, MEX3D, SRPK2, HCK, ITPR1, USP9Y, CAMK2D, PAX8, UBE2M, H2AC20, MARK1, SDC3, LIG3, CDK12, MICAL1,
LTA4H, DZANK1, DOHH, SKAP1, IL7R, NPAS2, ASPM, AHNAK, WWC2, H2AC21, ACLY, MAP3K10, FARP2, FPR1, CTTN, DHRS3, DOCK11, APBB2, SDCBP, KPNB1, PKP2, RAPGEF6, PROS1, SHANK1, LRP2,
API5, UPF2, RBM4B, DUSP19, PAPPA, MAP4K5, HNRNPF, PAK2, TFDP1, NCS1, EIF5A, AXL, CUL4A, SRC, DAAM1, GAS7, FN1, DDX5, CNR1, GNAI3, SH2D3A, KCNA2, PTPN2, CNOT4, THOC6,
MAPK6, EIF4G2, RPS6KA1, RPS24, HERC2, SCML1, HNRNPA1, MYO10, DGKA, UBE2V1, NBEAL2, MSN, YWHAB, CDC7, ACTN1, H2BC10, KDM1A, CPNE1, H2BC21, DDX20, MKLN1, NMI, SUPV3L1, PLK1, EML4,
CRYL1, CHD1, VCAM1, PHC1, RGS9, ADORA1, PPP2R5A, BAZ2B, RBM5, MTOR, MAPK8IP2, DAZAP1, MAST2, CHD8, TNRC6B, TIAM1, SAE1, SREK1, DUSP26, MITF, MTMR4, SKAP2, HCN2, GFUS, PPP3R1,
SMPD1, ITCH, FRMD6, CWC22, SIPA1L2, SPAG16, CSE1L, RET, MTPN, NUMB, OPA1, RPTOR, DDX60, ASB16, ALS2, YWHAZ, MINK1, PLCXD1, RAPH1, FARP1, MAPK8IP1, CLASP1, CCR1, ANKS1B, ENOX1,
SEC13, MAPRE1, CLK1, GNAI2, ARFGEF3, DCAF12, GID8, WDR26, DOCK8, HIRA, RGS17, PARD6A, FOXO3, DCAF1, EPB41L1, ARHGAP19, MTHFSD, SRSF5, OXSR1, UBE2E2, PTK2, PPP4C, S100A1, CD22, ARMC1,
MAX, ADI1, CEBPZ, CELF2, RICTOR, SNX27, EPB41L2, PDGFRB, SF3B1, SF1, RUNX1, SOCS7, ITGB3, ARAP1, EIF4A3, ALK, CDK7, RASGRP3, SRI, FUBP1, CYTH3, PIK3CB, SMARCA1, UBE2B, FAM13B,
RIN2, EFS, SMARCAD1, LIN28B, TAF1C, MAPK13, LIMA1, FURIN, SRSF4, XRCC5, SART3, MCM5, EIF5B, EIF4B, GNA12, RYK, KDR, HECW2, PIK3C2B, HEATR3, IPO5, YBX1, TCF12, YES1, GRWD1,
PRKCG, IRF3, CRK, SNX6, RBMX2, GUCY2C, PECAM1, BCAR3, ADAMTS4, PRKACB, GRK6, MRE11, SORBS3, GNAQ, CUL5, SKIC2, LARP4, CUL3, LIN7B, APBB3, NPHS1, TPPP, H1-10, TRPC1, TAF1,
SETD2, KMT2A, RPL3, MID1, FES, DCAF7, DAG1, FCGR1A, SOS2, ANKRD40, UBE2Z, LGR4, LRFN1, MYO7A, DDX23, FASN, KCNQ5, S100A11, FOXN2, RABGAP1, LCP1, ADRA2B, TBX21, MED16, CTBP1,
SH3YL1, CDK4, STK35, SF3B3, PTGER4, ANKRD28, KCND3, XPO6, CUL9, CAMK2B, PPP2R5D, UBE2C, RBM25, RDH13, IPO4, ELMO2, SF3B4, ANAPC2, DHX15, OSBPL1A, SHC1, ITGAM, NEUROG1, FOXA1, PDLIM7,
WDR48, HCN3, CASKIN1, PIK3CD, S100A14, UBE2D2, NUP50, CASK, CEP20, PRKAR2A, ECT2, CERT1, ARNT, DLG1, ABLIM1, SPRED1, POLDIP3, TRPM7, EWSR1, KCNJ4, LIN7C, MAPK1, PTPN12, WDR44, FNBP1,
PHLPP1, TSG101, DDX21, HNRNPA2B1, PSMD12, PTPRT, ADAM15, EIF4A2, ATXN10, RGS19, CEP120, UBE2F, FLT4, SKIC8, BCL3, NOXA1, CUL7, NF2, RBFOX2, NCF2, IL23R, WAS, SMARCA5, ASB15, S100A8,
TYRO3, IRAK2, MAP3K14, MAP3K4, UBE2K, EIF3G, ID4, CAND1, TJP1, UVRAG, AHR, GPS1, DR1, IFNAR2, SSBP3, RPA1, STK38, TESK1, OSBPL11, CAMKK1, PTGR3, BRD8, SHC4, HERC1, FLNC,
SH3PXD2A, GBE1, LRP6, BUB1B, SDC4, AFAP1L2, IFNAR1, OPRM1, RANBP9, DUSP11, RGS20, RBM7, NHERF1, CPSF6, ITGB7, PIK3C2A, H3C13, SPR, ARHGEF11, SYNPO2, GTF3C2, PRAM1, PSMD6, RBM39, DUSP7,
RPS6KB1, TBC1D1, RASA1, HNRNPM, ANKRD10, FMNL1, PLA2G6, IRF5, BAIAP2, EIF2AK3, RAPGEF2, PYCARD, ASCC1, STRADB, AFAP1, MARK3, ZNF638, FOXP1, SNX9, DNM2, RNPS1, PLCB1, MARK4, TLK1, EEF2K,
NEDD1, FLNB, LPP, TULP4, TRIM28, NUCB1, RBBP4, ICAM2, HIPK3, MUC1, TNFRSF21, TRA2A, PEF1, ETS2, SCAF4, TRIM33, NOS1, FOXJ2, CEACAM1, PLXNB3, MAP3K12, RTKN, TNPO2, RBBP7, KDM5B,
CHAF1B, BRD2, GNB2, FRYL, LARP7, CAPN2, PIK3R2, F11R, SYTL2, TNK2, PCBP2, IRF1, RPL23A, SLA, DAPK3, MYOD1, MAPK8, ITSN2, MCAM, CDON, CSK, PTBP3, UBE2E3, TC2N, PRKCQ,
ADRA2A, PTPN14, USP9X, TWIST2, MPHOSPH8, SORBS1, PIN1, PAK1, CHUK, TBL1XR1, USF2, FOXN3, AXIN2, SRSF6, VAV3, H1-0, SPARCL1, DDX46, GCN1, CEP164, RBM10, IL22RA1, NFATC4, SNTB2, BTAF1,
TAF9B, IKBKE, MDH1, ACIN1, SYK, H2AC25, RFWD3, SNRNP40, IL16, MAP3K20, CNN1, TYK2, SRSF10, PLEKHA5, GRB14, SYNCRIP, SUPT6H, AP1G2, RGS4, VAV1, MIA, GNA14, DVL2, E2F3, ARAF,
PLK3, SPTA1, KAT2A, CPNE8, BRD7, BCAR1, NET1, SNX17, RPS28, PDCD6, HSD17B4, DDX4, TP53RK, BCL10, F3, MEX3B, FCGR3A, RFX1, PLD1, WWOX, DDB1, MAST1, ANTXR1, PSMD5, MACF1,
L3MBTL1, OBSL1, TMEM63B, SAMSN1, UPF3A, GRK5, ATR, ITGB5, TARDBP, HLCS, MAP3K1, DYRK1B, IL1RAP, KSR1, HES6, PRKACA, FGFR2, PHLDB1, TGM2, RPA2, COPB1, BAG3, LATS2, RBMX, HTATSF1,
LLGL1, STAG1, PARP10, NFKBIA, E2F4, MAP3K13, FSCN1, PDZD8, TCERG1, KIFAP3, RUSC2, PICK1, GMDS, NUCLEOLIN, H2AX, PHIP, HES1, CSRP1, CDK18, EFTUD2, KRIT1, CDKN2A, TRPV1, STK11, ITGAX,
RACK1, S100A6, UBE2N, SPI1, DAPP1, SGK1, CDK8, PPP3CA, ABI1, SOS1, SEMA4D, RDH10, PTK6, OR14I1, CALU, ITIH2, ETS1, RBM14, WWC1, UBE2G1, H1-5, MCM7, PHGDH, CIRBP, RNF14,
STK39, MAPKAPK2, PSMD11, SH3BP1, LYST, PYCR1, SH2B3, CMTR1, EPS8, BLK, NUMBL, TP63, TTI1, E2F5, RIN1, LDHA, SH2D1B, AHI1, NOC2L, BRAF, IPCEF1, RIPK2, TNS1, XPOT, BRAP,
LEPR, AIF1, SMARCC2, TEK, GRB2, UBE2G2, HNRNPDL, MYH9, KARS1, FHL2, TLN2, CELSR2, SGK3, KHDRBS1, VAT1, IGF2BP1, EIF3E, TGFBR2, CSF2RB, DAB2IP, SOCS1, BCR, EPB41L4B, DOK4, CD3E,
PTK2B, HTT, UBE2D1, CASP1, MKNK2, ARID4B, MEP1B, ENAH, RIOK2, E2F2, H1-1, CSRP2, FOXJ3, PRPF40A, GPR37, RAB11FIP2, ARHGDIA, FLT1, WDR62, KHDRBS2, RPS11, ERBB3, HGFAC, NXF1, PTPN3,
TP73, ARHGAP17, HSF1, XPNPEP1, ADAM9, PPP1R13L, BRDT, GAB1, GAPDH, TNFRSF1A, S100A7, PRPF19, EED, APIP, GAPVD1, ALCAM, MAP3K11, RMND5B, AP4E1, ELK1, SSB, TLK2, PTPRZ1, PPP2R1A, COPG1,
NCKIPSD, DHRS2, PTP4A1, AJUBA, WDFY1, TAF2, MAP3K5, ATG7, EML2, RIOK3, PTPRM, SHC2, OSTF1, STK25, CASP2, DDR1, DHX9, MCM4, SPOCK1, IPO11, CTNNBL1, LRBA, VAC14, DMD, GHR,
EPS15, MYOG, PQBP1, PRKD3, PAX7, ANKRD13B, CDC20, BLM, HLA-A, LATS1, IRS1, SH2B1, FYB1, DAB2, ASB6, TAPBP, NCOA3, TUFM, ITGAL, ARHGEF5, INPPL1, ANKRD11, ARHGEF16, H3C1, NOMO1,
TBL1X, SHC3, DEPDC1, EEF2, ITGB1, EFCAB14, SAMD1, PASK, SUPT3H, HIBADH, ARHGAP32, UBA6, ARRB1, SH3GLB2, IFNGR1, PRKD1, CNTN4, TAF12, CHEK2, H2BC18, IGF1R, HNRNPD, RPS6KA3, PXN, PTPN21,
PTPRS
